Organism: Homo sapiens
Source: miEAA, GO Annotations indirect mature

microRNAs (704):
hsa-let-7a-2-3p, hsa-let-7a-5p, hsa-let-7b-5p, hsa-let-7c-3p, hsa-let-7c-5p, hsa-let-7d-5p, hsa-let-7e-5p, hsa-let-7f-5p, hsa-let-7g-3p, hsa-let-7g-5p, hsa-let-7i-5p, hsa-miR-1-3p, hsa-miR-1-5p, hsa-miR-103a-3p, hsa-miR-105-5p, hsa-miR-106a-3p, hsa-miR-106a-5p, hsa-miR-106b-3p, hsa-miR-106b-5p, hsa-miR-107, hsa-miR-10a-3p, hsa-miR-10a-5p, hsa-miR-10b-5p, hsa-miR-1178-5p, hsa-miR-1179,
hsa-miR-1182, hsa-miR-1185-5p, hsa-miR-1193, hsa-miR-1207-5p, hsa-miR-122-5p, hsa-miR-1225-3p, hsa-miR-1226-3p, hsa-miR-1228-5p, hsa-miR-1233-3p, hsa-miR-1236-3p, hsa-miR-124-3p, hsa-miR-1244, hsa-miR-1245b-3p, hsa-miR-1247-3p, hsa-miR-1248, hsa-miR-1250-3p, hsa-miR-1252-3p, hsa-miR-1255a, hsa-miR-1255b-5p, hsa-miR-125a-3p, hsa-miR-125b-5p, hsa-miR-126-3p, hsa-miR-1266-3p, hsa-miR-1266-5p, hsa-miR-1271-5p,
hsa-miR-1273h-5p, hsa-miR-128-3p, hsa-miR-1287-5p, hsa-miR-129-2-3p, hsa-miR-129-5p, hsa-miR-1292-5p, hsa-miR-1293, hsa-miR-1294, hsa-miR-1296-3p, hsa-miR-1296-5p, hsa-miR-1297, hsa-miR-1298-5p, hsa-miR-1303, hsa-miR-1304-5p, hsa-miR-1307-3p, hsa-miR-130a-3p, hsa-miR-130a-5p, hsa-miR-130b-3p, hsa-miR-132-3p, hsa-miR-133b, hsa-miR-1343-3p, hsa-miR-137-3p, hsa-miR-138-5p, hsa-miR-139-3p, hsa-miR-139-5p,
hsa-miR-140-3p, hsa-miR-141-3p, hsa-miR-142-3p, hsa-miR-142-5p, hsa-miR-143-3p, hsa-miR-143-5p, hsa-miR-144-3p, hsa-miR-145-5p, hsa-miR-146a-5p, hsa-miR-146b-5p, hsa-miR-147a, hsa-miR-148a-3p, hsa-miR-148b-3p, hsa-miR-149-3p, hsa-miR-149-5p, hsa-miR-150-5p, hsa-miR-151a-3p, hsa-miR-152-3p, hsa-miR-153-3p, hsa-miR-1537-3p, hsa-miR-154-5p, hsa-miR-155-3p, hsa-miR-155-5p, hsa-miR-15a-3p, hsa-miR-15a-5p,
hsa-miR-15b-5p, hsa-miR-16-1-3p, hsa-miR-16-5p, hsa-miR-17-3p, hsa-miR-17-5p, hsa-miR-181a-5p, hsa-miR-181b-5p, hsa-miR-181c-5p, hsa-miR-181d-5p, hsa-miR-182-5p, hsa-miR-1827, hsa-miR-183-3p, hsa-miR-183-5p, hsa-miR-185-5p, hsa-miR-186-3p, hsa-miR-186-5p, hsa-miR-187-5p, hsa-miR-188-5p, hsa-miR-18a-5p, hsa-miR-190b-5p, hsa-miR-191-5p, hsa-miR-1910-3p, hsa-miR-192-5p, hsa-miR-193a-3p, hsa-miR-193b-3p,
hsa-miR-194-5p, hsa-miR-195-3p, hsa-miR-195-5p, hsa-miR-196a-5p, hsa-miR-196b-5p, hsa-miR-197-3p, hsa-miR-1972, hsa-miR-1976, hsa-miR-199a-5p, hsa-miR-199b-5p, hsa-miR-19a-3p, hsa-miR-19a-5p, hsa-miR-19b-1-5p, hsa-miR-19b-2-5p, hsa-miR-19b-3p, hsa-miR-200a-3p, hsa-miR-200a-5p, hsa-miR-200b-3p, hsa-miR-200c-3p, hsa-miR-200c-5p, hsa-miR-202-3p, hsa-miR-203a-3p, hsa-miR-203a-5p, hsa-miR-203b-3p, hsa-miR-204-5p,
hsa-miR-205-5p, hsa-miR-2052, hsa-miR-2054, hsa-miR-206, hsa-miR-20a-3p, hsa-miR-20a-5p, hsa-miR-20b-5p, hsa-miR-21-3p, hsa-miR-21-5p, hsa-miR-210-3p, hsa-miR-211-5p, hsa-miR-2115-3p, hsa-miR-212-5p, hsa-miR-214-3p, hsa-miR-214-5p, hsa-miR-215-5p, hsa-miR-216a-5p, hsa-miR-216b-3p, hsa-miR-216b-5p, hsa-miR-217-5p, hsa-miR-218-5p, hsa-miR-219a-2-3p, hsa-miR-219a-5p, hsa-miR-22-3p, hsa-miR-221-3p,
hsa-miR-222-3p, hsa-miR-222-5p, hsa-miR-223-5p, hsa-miR-2392, hsa-miR-23a-3p, hsa-miR-23a-5p, hsa-miR-23b-3p, hsa-miR-23b-5p, hsa-miR-24-3p, hsa-miR-2467-3p, hsa-miR-25-3p, hsa-miR-2682-5p, hsa-miR-26a-1-3p, hsa-miR-26a-2-3p, hsa-miR-26a-5p, hsa-miR-26b-5p, hsa-miR-296-3p, hsa-miR-297, hsa-miR-29a-3p, hsa-miR-29a-5p, hsa-miR-29b-1-5p, hsa-miR-29b-2-5p, hsa-miR-29b-3p, hsa-miR-29c-3p, hsa-miR-300,
hsa-miR-301a-3p, hsa-miR-301a-5p, hsa-miR-301b-3p, hsa-miR-301b-5p, hsa-miR-302a-3p, hsa-miR-302b-5p, hsa-miR-302c-5p, hsa-miR-302d-5p, hsa-miR-302f, hsa-miR-3064-5p, hsa-miR-3065-5p, hsa-miR-30a-3p, hsa-miR-30b-3p, hsa-miR-30c-1-3p, hsa-miR-30c-2-3p, hsa-miR-30d-3p, hsa-miR-30e-3p, hsa-miR-3119, hsa-miR-3120-5p, hsa-miR-3122, hsa-miR-3130-5p, hsa-miR-3135b, hsa-miR-3138, hsa-miR-3140-3p, hsa-miR-3143,
hsa-miR-3144-3p, hsa-miR-3144-5p, hsa-miR-3159, hsa-miR-3161, hsa-miR-3178, hsa-miR-3191-3p, hsa-miR-3191-5p, hsa-miR-3199, hsa-miR-32-5p, hsa-miR-3201, hsa-miR-320a-3p, hsa-miR-326, hsa-miR-328-5p, hsa-miR-329-3p, hsa-miR-330-5p, hsa-miR-331-3p, hsa-miR-335-3p, hsa-miR-335-5p, hsa-miR-338-3p, hsa-miR-33a-5p, hsa-miR-33b-3p, hsa-miR-33b-5p, hsa-miR-340-5p, hsa-miR-342-3p, hsa-miR-346,
hsa-miR-34a-3p, hsa-miR-34a-5p, hsa-miR-34b-3p, hsa-miR-34b-5p, hsa-miR-34c-5p, hsa-miR-3529-3p, hsa-miR-3529-5p, hsa-miR-3605-5p, hsa-miR-3606-3p, hsa-miR-361-5p, hsa-miR-3613-3p, hsa-miR-3613-5p, hsa-miR-3619-5p, hsa-miR-362-3p, hsa-miR-3620-3p, hsa-miR-363-3p, hsa-miR-363-5p, hsa-miR-3646, hsa-miR-3652, hsa-miR-3658, hsa-miR-365a-5p, hsa-miR-365b-5p, hsa-miR-3662, hsa-miR-3663-3p, hsa-miR-3664-5p,
hsa-miR-3666, hsa-miR-367-3p, hsa-miR-3671, hsa-miR-3678-3p, hsa-miR-3679-3p, hsa-miR-3679-5p, hsa-miR-3682-3p, hsa-miR-3685, hsa-miR-3688-3p, hsa-miR-3688-5p, hsa-miR-3689a-3p, hsa-miR-3689b-3p, hsa-miR-3689c, hsa-miR-370-3p, hsa-miR-370-5p, hsa-miR-3714, hsa-miR-371a-5p, hsa-miR-371b-5p, hsa-miR-372-5p, hsa-miR-373-3p, hsa-miR-373-5p, hsa-miR-374a-3p, hsa-miR-376a-5p, hsa-miR-377-3p, hsa-miR-378a-3p,
hsa-miR-378a-5p, hsa-miR-379-5p, hsa-miR-381-3p, hsa-miR-382-5p, hsa-miR-384, hsa-miR-3911, hsa-miR-3913-5p, hsa-miR-3915, hsa-miR-3922-5p, hsa-miR-3925-3p, hsa-miR-3928-3p, hsa-miR-3929, hsa-miR-3934-5p, hsa-miR-3940-3p, hsa-miR-3941, hsa-miR-3976, hsa-miR-3978, hsa-miR-422a, hsa-miR-424-5p, hsa-miR-425-5p, hsa-miR-4252, hsa-miR-4256, hsa-miR-4257, hsa-miR-4261, hsa-miR-4262,
hsa-miR-4272, hsa-miR-4277, hsa-miR-4279, hsa-miR-4284, hsa-miR-429, hsa-miR-4291, hsa-miR-4292, hsa-miR-4295, hsa-miR-4310, hsa-miR-4316, hsa-miR-4323, hsa-miR-4326, hsa-miR-4328, hsa-miR-4418, hsa-miR-4426, hsa-miR-4430, hsa-miR-4433a-3p, hsa-miR-4436b-3p, hsa-miR-4445-5p, hsa-miR-4446-5p, hsa-miR-4450, hsa-miR-4451, hsa-miR-4458, hsa-miR-4468, hsa-miR-4474-5p,
hsa-miR-4478, hsa-miR-4482-5p, hsa-miR-4483, hsa-miR-4491, hsa-miR-449a, hsa-miR-449b-5p, hsa-miR-449c-5p, hsa-miR-4500, hsa-miR-4505, hsa-miR-450a-1-3p, hsa-miR-451a, hsa-miR-452-5p, hsa-miR-4522, hsa-miR-4524a-5p, hsa-miR-4524b-5p, hsa-miR-4534, hsa-miR-454-3p, hsa-miR-4632-5p, hsa-miR-4635, hsa-miR-4639-5p, hsa-miR-4643, hsa-miR-4647, hsa-miR-4649-3p, hsa-miR-4650-3p, hsa-miR-4652-5p,
hsa-miR-4653-3p, hsa-miR-4657, hsa-miR-466, hsa-miR-4662b, hsa-miR-4667-5p, hsa-miR-4672, hsa-miR-4680-3p, hsa-miR-4680-5p, hsa-miR-4683, hsa-miR-4685-5p, hsa-miR-4690-3p, hsa-miR-4693-3p, hsa-miR-4700-5p, hsa-miR-4707-3p, hsa-miR-4711-5p, hsa-miR-4712-3p, hsa-miR-4714-5p, hsa-miR-4717-5p, hsa-miR-4720-3p, hsa-miR-4722-5p, hsa-miR-4724-5p, hsa-miR-4725-5p, hsa-miR-4727-3p, hsa-miR-4728-5p, hsa-miR-4733-3p,
hsa-miR-4738-3p, hsa-miR-4750-3p, hsa-miR-4753-3p, hsa-miR-4753-5p, hsa-miR-4754, hsa-miR-4757-5p, hsa-miR-4758-3p, hsa-miR-4761-5p, hsa-miR-4763-3p, hsa-miR-4768-3p, hsa-miR-4770, hsa-miR-4775, hsa-miR-4779, hsa-miR-4781-3p, hsa-miR-4782-3p, hsa-miR-4791, hsa-miR-4793-3p, hsa-miR-4793-5p, hsa-miR-4796-3p, hsa-miR-4804-3p, hsa-miR-484, hsa-miR-485-5p, hsa-miR-486-5p, hsa-miR-490-3p, hsa-miR-490-5p,
hsa-miR-491-3p, hsa-miR-491-5p, hsa-miR-492, hsa-miR-493-5p, hsa-miR-494-3p, hsa-miR-494-5p, hsa-miR-495-3p, hsa-miR-497-5p, hsa-miR-498-5p, hsa-miR-5003-3p, hsa-miR-5003-5p, hsa-miR-500b-3p, hsa-miR-501-3p, hsa-miR-502-3p, hsa-miR-503-5p, hsa-miR-504-3p, hsa-miR-504-5p, hsa-miR-506-3p, hsa-miR-506-5p, hsa-miR-508-3p, hsa-miR-508-5p, hsa-miR-5088-3p, hsa-miR-5089-5p, hsa-miR-509-3-5p, hsa-miR-509-5p,
hsa-miR-5091, hsa-miR-512-5p, hsa-miR-513a-3p, hsa-miR-513c-3p, hsa-miR-518c-3p, hsa-miR-518c-5p, hsa-miR-5195-3p, hsa-miR-5196-3p, hsa-miR-5197-5p, hsa-miR-519a-3p, hsa-miR-519c-3p, hsa-miR-519d-3p, hsa-miR-520c-3p, hsa-miR-520d-5p, hsa-miR-520g-3p, hsa-miR-520h, hsa-miR-524-5p, hsa-miR-526b-5p, hsa-miR-532-5p, hsa-miR-539-5p, hsa-miR-541-3p, hsa-miR-541-5p, hsa-miR-542-3p, hsa-miR-543, hsa-miR-545-3p,
hsa-miR-548ac, hsa-miR-548ah-3p, hsa-miR-548am-3p, hsa-miR-548an, hsa-miR-548ar-3p, hsa-miR-548as-3p, hsa-miR-548at-5p, hsa-miR-548av-3p, hsa-miR-548av-5p, hsa-miR-548bb-3p, hsa-miR-548c-3p, hsa-miR-548d-3p, hsa-miR-548h-3p, hsa-miR-548k, hsa-miR-548n, hsa-miR-548o-3p, hsa-miR-548v, hsa-miR-548z, hsa-miR-551b-5p, hsa-miR-552-5p, hsa-miR-5582-5p, hsa-miR-5587-5p, hsa-miR-561-5p, hsa-miR-567, hsa-miR-5681b,
hsa-miR-5682, hsa-miR-5685, hsa-miR-569, hsa-miR-5692a, hsa-miR-5693, hsa-miR-5698, hsa-miR-572, hsa-miR-5739, hsa-miR-5787, hsa-miR-580-3p, hsa-miR-584-3p, hsa-miR-591, hsa-miR-593-5p, hsa-miR-595, hsa-miR-603, hsa-miR-605-3p, hsa-miR-605-5p, hsa-miR-607, hsa-miR-6072, hsa-miR-6074, hsa-miR-6088, hsa-miR-6132, hsa-miR-6134, hsa-miR-615-3p, hsa-miR-616-5p,
hsa-miR-619-5p, hsa-miR-621, hsa-miR-624-5p, hsa-miR-627-3p, hsa-miR-629-3p, hsa-miR-633, hsa-miR-635, hsa-miR-638, hsa-miR-644a, hsa-miR-646, hsa-miR-648, hsa-miR-6499-3p, hsa-miR-6499-5p, hsa-miR-6502-3p, hsa-miR-6506-5p, hsa-miR-6507-3p, hsa-miR-6510-3p, hsa-miR-6510-5p, hsa-miR-6511a-5p, hsa-miR-6512-3p, hsa-miR-6512-5p, hsa-miR-6513-5p, hsa-miR-6515-3p, hsa-miR-652-5p, hsa-miR-654-5p,
hsa-miR-661, hsa-miR-665, hsa-miR-670-3p, hsa-miR-6716-3p, hsa-miR-6720-5p, hsa-miR-6722-5p, hsa-miR-6724-5p, hsa-miR-6735-5p, hsa-miR-6740-3p, hsa-miR-6742-3p, hsa-miR-6742-5p, hsa-miR-6743-3p, hsa-miR-6744-3p, hsa-miR-6744-5p, hsa-miR-6745, hsa-miR-6746-5p, hsa-miR-6748-5p, hsa-miR-6753-3p, hsa-miR-6756-5p, hsa-miR-6757-3p, hsa-miR-6758-5p, hsa-miR-6760-3p, hsa-miR-6760-5p, hsa-miR-6761-5p, hsa-miR-6764-3p,
hsa-miR-6766-3p, hsa-miR-6766-5p, hsa-miR-6769a-5p, hsa-miR-6769b-5p, hsa-miR-6773-5p, hsa-miR-6774-5p, hsa-miR-6776-3p, hsa-miR-6776-5p, hsa-miR-6778-3p, hsa-miR-6779-5p, hsa-miR-6780a-5p, hsa-miR-6781-5p, hsa-miR-6782-3p, hsa-miR-6783-3p, hsa-miR-6785-5p, hsa-miR-6788-5p, hsa-miR-6790-3p, hsa-miR-6791-5p, hsa-miR-6793-3p, hsa-miR-6799-5p, hsa-miR-6801-3p, hsa-miR-6801-5p, hsa-miR-6804-5p, hsa-miR-6806-5p, hsa-miR-6808-5p,
hsa-miR-6809-3p, hsa-miR-6810-3p, hsa-miR-6810-5p, hsa-miR-6813-3p, hsa-miR-6814-5p, hsa-miR-6815-3p, hsa-miR-6821-3p, hsa-miR-6823-5p, hsa-miR-6824-3p, hsa-miR-6826-3p, hsa-miR-6826-5p, hsa-miR-6830-3p, hsa-miR-6831-3p, hsa-miR-6832-5p, hsa-miR-6836-5p, hsa-miR-6837-5p, hsa-miR-6838-3p, hsa-miR-6838-5p, hsa-miR-6842-3p, hsa-miR-6847-5p, hsa-miR-6849-3p, hsa-miR-6852-5p, hsa-miR-6856-5p, hsa-miR-6857-5p, hsa-miR-6868-5p,
hsa-miR-6869-5p, hsa-miR-6871-3p, hsa-miR-6877-5p, hsa-miR-6878-3p, hsa-miR-6878-5p, hsa-miR-6879-5p, hsa-miR-6882-3p, hsa-miR-6883-5p, hsa-miR-6884-5p, hsa-miR-6885-3p, hsa-miR-6888-3p, hsa-miR-6888-5p, hsa-miR-6891-3p, hsa-miR-6893-5p, hsa-miR-6894-5p, hsa-miR-7-1-3p, hsa-miR-7-2-3p, hsa-miR-7-5p, hsa-miR-708-3p, hsa-miR-7106-5p, hsa-miR-7107-3p, hsa-miR-7112-3p, hsa-miR-7152-5p, hsa-miR-7154-3p, hsa-miR-7157-5p,
hsa-miR-7158-3p, hsa-miR-7160-5p, hsa-miR-7162-3p, hsa-miR-718, hsa-miR-744-3p, hsa-miR-744-5p, hsa-miR-759, hsa-miR-760, hsa-miR-761, hsa-miR-764, hsa-miR-765, hsa-miR-766-3p, hsa-miR-766-5p, hsa-miR-767-5p, hsa-miR-769-5p, hsa-miR-7703, hsa-miR-7843-5p, hsa-miR-7847-3p, hsa-miR-7849-3p, hsa-miR-7853-5p, hsa-miR-7854-3p, hsa-miR-7855-5p, hsa-miR-7856-5p, hsa-miR-7977, hsa-miR-8052,
hsa-miR-8054, hsa-miR-8057, hsa-miR-8064, hsa-miR-8069, hsa-miR-8082, hsa-miR-8089, hsa-miR-8485, hsa-miR-873-5p, hsa-miR-885-3p, hsa-miR-887-5p, hsa-miR-888-5p, hsa-miR-889-5p, hsa-miR-891a-3p, hsa-miR-892b, hsa-miR-892c-5p, hsa-miR-9-5p, hsa-miR-922, hsa-miR-92a-1-5p, hsa-miR-92a-2-5p, hsa-miR-92a-3p, hsa-miR-92b-3p, hsa-miR-93-5p, hsa-miR-935, hsa-miR-939-3p, hsa-miR-940,
hsa-miR-942-5p, hsa-miR-96-5p, hsa-miR-98-3p, hsa-miR-98-5p

microRNA set: negative regulation of cellular senescence (GO:2000773)
